Organism: Mus musculus (genes given as human orthologs)
Source: Harmonizome dataset MPO Gene-Phenotype Associations
Set type: phenotype
Association: gene-phenotype associations from phenotyping studies of knockout mice
Measurement: association by various assays depending on phenotype

Genes (580):
DAAM1, TBC1D32, EGFL7, APLNR, RUNX2, PNN, PDGFRB, NRARP, USP9X, C1GALT1, FZD4, DLC1, CXCR4, PNPLA6, NSDHL, MRTFA, B4GALT1, CC2D2A, FLT4, PTH, TFAP2A, PCSK5, RASA3, CSK, ICAM1,
QKI, TIE1, DICER1, GJC1, DDX17, CSNK2A1, PTK2, SMAD7, ADAMTS12, ARHGEF15, BMPR2, HPRT1, RERE, PATZ1, BMP4, PLCG1, SUFU, FGF8, ATF2, DNAH5, SLC8A1, S1PR2, PEPD, ARNT, SEMA3D,
ATP7A, ITGB8, KMT2B, DDX11, OVOL2, EP300, MYL7, FGFR1, FGFRL1, RORA, TBX2, PLPP3, PPP3R1, ACKR3, LEPR, INTU, MYOCD, GTF2I, RHOB, ITGB3, NUMB, ADM, SEMA5A, LDB1, RXRA,
PAK4, SENP2, PARD3, CAPNS1, A4GNT, SMARCA4, VCL, FLI1, SPEG, EYA1, NOSTRIN, NODAL, FOXM1, PLEKHG5, PHC1, SERPINE1, BRAF, STRAP, HEY2, GLMN, RDH10, SNX17, CFC1, NFATC1, SALL4,
TGFB2, FOLH1, DOCK1, IFT27, SEMA3C, UBR4, RAC2, SEC24B, ZFPM1, PBX1, RPS6KA6, SENP1, TNNT2, MGAT1, MYC, KAT7, ARID3B, VAV3, NXN, ETV6, GIPC1, XBP1, PALB2, NDST1, JUN,
TBX3, BMP5, JUP, ERBB4, FOXC1, TBX6, HSD17B7, ZMIZ1, PTGS2, TBX1, CFLAR, MEF2C, PIP5K1C, PTK2B, PSEN1, CCN2, FOXO1, DYNC2H1, POR, SOX7, ZFPM2, KRIT1, CCL13, IHH, FOXC2,
ITGAV, CAPN2, MYCN, CCDC88A, ADAM10, PLG, MIXL1, APC, GLI3, ANKRD17, TGFBR1, CD44, DYNC2LI1, CERT1, LEF1, FURIN, TBX4, MED24, HHEX, SOX4, FN1, PRKAR1A, KCNH2, PAX3, BMP2,
TFAP2B, ITGA5, HAND1, IL1A, ERG, ABI1, HSD17B12, FGF2, OTULIN, PPARG, TMSB4X, ATE1, WDR35, GRB2, RFX3, PROS1, MIB1, FLRT3, VEGFA, GTF2IRD1, ATMIN, MED23, BCOR, ERBB2, PLAUR,
GATA4, HEG1, BCAR1, IFT88, RAPGEF2, HAS2, TAL1, ABRA, IFT172, MYH9, UBR5, FOXP1, CCNF, TGFB1, NRG1, ADAM19, TTBK2, THBS2, AXIN2, KDR, ITGB4, FES, WDR83, ANXA2, VCAN,
CXADR, FUZ, ECE1, TLL1, MYL2, PARVA, ELN, CCM2, IL11RA, CRIPTO, CHMP5, HOXA13, LEMD3, MRTFB, PXN, ADGRA2, CFL1, IL6ST, PRRX1, VASH1, DOT1L, LEFTY2, CHRD, F2R, VEZF1,
HSPG2, IDH2, KLF15, HSP90B1, SMG1, HEXIM1, ENPP2, FBLN5, RBPJ, DLL1, ACVRL1, CHD7, UNC5B, CITED2, MYH11, CXCL12, BIRC6, RIPPLY3, SPP1, GPC3, FLVCR1, IL1B, HDAC7, PIK3CA, RYR2,
ESAM, CRB2, AGER, CREBBP, F2, ELP1, CTSS, DUSP6, NCKAP1, LRP2, CHM, FOXP4, TTN, TSC1, SSR1, GATAD2A, NPRL3, GATA1, SMO, CCDC160, THBS1, MRE11, ANGPTL6, NPM1, SLC20A1,
HUS1, NOTCH1, MAPK7, EPAS1, NGFR, DAND5, ETS2, KDM6A, GJA1, JAG1, PAM, FBXW7, GNA13, ITPA, ILK, USP8, POGLUT1, SERPINF1, LMO2, SHOX2, G6PD, PTPRJ, TIMP3, NOS3, PTPN12,
RAP1A, RPL38, RHEB, LEFTY1, TSC2, PLXND1, VASH2, EPHB4, MLST8, ZFP36L1, SPEN, AHR, TGFBR3, FLT1, FZD5, LMNA, TLR4, PCSK6, NTRK3, IFT38, ANXA1, HGS, FOSL1, CLIC4, TLR2,
NCSTN, STK11, MMP2, HLA-DQB1, IL6, SIX1, FOXH1, CASP8, HOXA1, NCF1, EDN1, PITX2, CUBN, IFT57, ARHGEF4, FGF19, PTPN11, REV3L, NTF3, DVL2, FOXF1, NCOA6, FGF9, LRP1, MEIS1,
AMOT, TERC, POFUT2, CDH2, GBX2, SMAD5, KIF3B, PKNOX1, HIF1A, ACVR2B, EGLN1, NR2F2, DVL3, CTBP2, F3, HTR2B, TMEM100, TBX18, CACNA1C, FLNA, MYO18B, RTTN, AIP, GRK2, SHARPIN,
TGFBR2, KLF5, PDCD10, THBD, KLF6, LTBP1, CRHR2, PLAT, TBXT, ANGPT2, SMAD2, MEGF8, MYH10, STARD13, PRDM1, KIAA0586, SDC4, PLD1, CD47, F11R, HAND2, INVS, SHC1, PTGER4, DCBLD2,
NOTCH3, ALG13, PKD1, PRDM6, H2AX, MESP1, ISL1, MED1, IFT25, MAP3K3, MAP2K5, PTEN, MMP9, MKS1, IFNGR1, WASF2, MBD4, FGFR2, PGF, POFUT1, RYR1, MFGE8, RAD23B, PTPRB, PRKCI,
RRAS, EPOR, DDX5, ANGPT1, CCM2L, NCOR2, KRT1, TRA2B, ARID1A, LBX1, CDH5, TMED2, GATA5, PKD2, ARAP3, KAT6A, OSR1, BRCA1, EFNA1, GATA2, MAP3K7, JARID2, RUNX1, ERBB3, EPO,
AXIN1, AKAP13, FBLN1, MB, KAT2A, FOXA2, CBS, IFT122, NOS2, EDNRA, TH, CXCR3, ETV2, ROBO4, MAP2K1, S1PR1, EFNB2, NF1, CCN1, MECOM, EPHA2, HPGD, RAMP2, ZIC3, VHL,
ECSCR, BMP10, KIF3A, MDM4, VANGL2, DLL4, ALDH1A2, RASIP1, SHH, RAF1, PTCH1, SLCO2A1, APH1A, SETD2, IL12RB2, KDM8, COP1, UBP1, WDPCP, MMP14, ERF, CCN3, ACTC1, PAXIP1, WNK1,
RBL2, TBX5, CYP26A1, MYB, FHOD3, CD151, TAB1, PFKM, ZNF148, TEK, TFAM, SPTBN1, TDG, MMP13, MAPK14, EPB41L5, MED12, IFT140, C2CD3, PDPK1, SCX, ANGPTL4, AGTR2, HPSE, DNM1L,
VIM, KLF3, ITGB1, GPR4, SMAD6, SOX11, NKX2-5, TP53, YAP1, PDGFRA, WT1, EPHA3, RNF7, SIRT1, CUL7, FLNB, SLC34A2, HIRA, ADGRG6, HOXA3, NRP1, TMOD1, RECK, TBX20, PDPN,
GJA5, ENG, MPI, DISP1, DSTN

Gene list: abnormal cardiovascular development
aberrant formation or incomplete differentiation of the cardiovascular system (Mammalian Phenotype Ontology, MP_0002925)
Link: http://www.informatics.jax.org/searches/Phat.cgi?id=MP:0002925
